Organism: Homo sapiens
Source: Harmonizome dataset CORUM Protein Complexes
Set type: protein complex
Association: protein-protein complex associations from curated complexes
Measurement: association by literature curation

Genes (13):
- TAF10 (TATA-box binding protein associated factor 10)
- TAF1 (TATA-box binding protein associated factor 1)
- TAF4 (TATA-box binding protein associated factor 4)
- TAF13 (TATA-box binding protein associated factor 13)
- TAF11 (TATA-box binding protein associated factor 11)
- TAF9B (TATA-box binding protein associated factor 9b)
- TAF7 (TATA-box binding protein associated factor 7)
- TBP (TATA-box binding protein)
- TAF6 (TATA-box binding protein associated factor 6)
- TAF12 (TATA-box binding protein associated factor 12)
- TAF2 (TATA-box binding protein associated factor 2)
- TAF5 (TATA-box binding protein associated factor 5)
- TAF9 (TATA-box binding protein associated factor 9)

Gene set: TFIID-beta complex
Link: http://mips.helmholtz-muenchen.de/genre/proj/corum/complexdetails.html?id=463
